# G80223IX

Organism: Homo sapiens
Source: Harmonizome dataset GlyGen Glycosylated Proteins
Set type: glycan
Association: protein-ligand (chemical) associations curated from protein association studies
Measurement: association by literature curation

Genes (104):
- ACE (angiotensin I converting enzyme)
- ACE2 (angiotensin converting enzyme 2)
- ACP3 (acid phosphatase 3)
- ADAM8 (ADAM metallopeptidase domain 8)
- AHSG (alpha 2-HS glycoprotein)
- ALCAM (activated leukocyte cell adhesion molecule)
- ANGPTL2 (angiopoietin like 2)
- ASPN (asporin)
- AZGP1 (alpha-2-glycoprotein 1, zinc-binding)
- BGN (biglycan)
- BUB1B (BUB1 mitotic checkpoint serine/threonine kinase B)
- C4A (complement C4A (Chido/Rodgers blood group))
- C4B (complement C4B (Chido/Rodgers blood group))
- CD276 (CD276 molecule)
- CD44 (CD44 molecule (IN blood group))
- CD47 (CD47 molecule)
- CD59 (CD59 molecule (CD59 blood group))
- CD68 (CD68 molecule)
- CELA3B (chymotrypsin like elastase 3B)
- CFH (complement factor H)
- CILP (cartilage intermediate layer protein)
- CLCA2 (chloride channel accessory 2)
- CLU (clusterin)
- COL12A1 (collagen type XII alpha 1 chain)
- COL14A1 (collagen type XIV alpha 1 chain)
- COL6A1 (collagen type VI alpha 1 chain)
- COL6A2 (collagen type VI alpha 2 chain)
- COL6A3 (collagen type VI alpha 3 chain)
- CSN1S1 (casein alpha s1)
- CTSD (cathepsin D)
- DCN (decorin)
- DNAH11 (dynein axonemal heavy chain 11)
- DSG2 (desmoglein 2)
- ENTPD2 (ectonucleoside triphosphate diphosphohydrolase 2)
- EPB41L3 (erythrocyte membrane protein band 4.1 like 3)
- EPCAM (epithelial cell adhesion molecule)
- F3 (coagulation factor III, tissue factor)
- FBLN2 (fibulin 2)
- FBN1 (fibrillin 1)
- FMOD (fibromodulin)
- FN1 (fibronectin 1)
- GLG1 (golgi glycoprotein 1)
- HSPG2 (heparan sulfate proteoglycan 2)
- IGF2R (insulin like growth factor 2 receptor)
- IGHA2 (immunoglobulin heavy constant alpha 2 (A2m marker))
- IGHG4 (immunoglobulin heavy constant gamma 4 (G4m marker))
- IGHM (immunoglobulin heavy constant mu)
- IGSF8 (immunoglobulin superfamily member 8)
- ITGA2 (integrin subunit alpha 2)
- ITGA6 (integrin subunit alpha 6)
- ITGAV (integrin subunit alpha V)
- ITGB1 (integrin subunit beta 1)
- LAMA1 (laminin subunit alpha 1)
- LAMA2 (laminin subunit alpha 2)
- LAMA4 (laminin subunit alpha 4)
- LAMB1 (laminin subunit beta 1)
- LAMC1 (laminin subunit gamma 1)
- LAMP1 (lysosome associated membrane protein 1)
- LAMP2 (lysosome associated membrane protein 2)
- LOX (lysyl oxidase)
- LOXL3 (lysyl oxidase like 3)
- LRP1 (LDL receptor related protein 1)
- LTBP2 (latent transforming growth factor beta binding protein 2)
- LTF (lactotransferrin)
- LUM (lumican)
- MAP10 (microtubule associated protein 10)
- MFAP4 (microfibril associated protein 4)
- MMP1 (matrix metallopeptidase 1)
- MRC2 (mannose receptor C-type 2)
- NCAM1 (neural cell adhesion molecule 1)
- OGN (osteoglycin)
- OLFML3 (olfactomedin like 3)
- PEAK1 (pseudopodium enriched atypical kinase 1)
- PIGR (polymeric immunoglobulin receptor)
- PIP (prolactin induced protein)
- PLOD1 (procollagen-lysine,2-oxoglutarate 5-dioxygenase 1)
- PLXNB2 (plexin B2)
- PODN (podocan)
- PODXL (podocalyxin like)
- POSTN (periostin)
- PRELP (proline and arginine rich end leucine rich repeat protein)
- PSAP (prosaposin)
- PTGDS (prostaglandin D2 synthase)
- PTGFRN (prostaglandin F2 receptor inhibitor)
- PTK7 (protein tyrosine kinase 7 (inactive))
- SCARB2 (scavenger receptor class B member 2)
- SIRPA (signal regulatory protein alpha)
- SIRPB1 (signal regulatory protein beta 1)
- SLC3A2 (solute carrier family 3 member 2)
- SORT1 (sortilin 1)
- SPARC (secreted protein acidic and cysteine rich)
- ST3GAL1 (ST3 beta-galactoside alpha-2,3-sialyltransferase 1)
- ST3GAL6 (ST3 beta-galactoside alpha-2,3-sialyltransferase 6)
- THBS1 (thrombospondin 1)
- THBS2 (thrombospondin 2)
- THBS3 (thrombospondin 3)
- TINAGL1 (tubulointerstitial nephritis antigen like 1)
- TM9SF3 (transmembrane 9 superfamily member 3)
- TMED7 (transmembrane p24 trafficking protein 7)
- TNC (tenascin C)
- VCAN (versican)
- VPS13A (vacuolar protein sorting 13 homolog A)
- VWF (von Willebrand factor)
- YTHDF3 (YTH N6-methyladenosine RNA binding protein F3)

Link: https://glygen.org/glycan/G80223IX
